Organism: Homo sapiens
Source: Gene Ontology annotations
Aspect: biological process
Evidence codes: IDA direct assay

Genes annotated directly (1):
- CLDN3 (claudin 3): involved in, IDA (part of cell-cell junction maintenance) PMID:36008380

GO term: negative regulation of phosphate transmembrane transport
Any process that stops, prevents, or reduces the frequency, rate or extent of phosphate transmembrane transport.
Identifier: GO:2000186
Synonyms: negative regulation of phosphate membrane transport
Parent terms: is a negative regulation of transmembrane transport; is a regulation of phosphate transmembrane transport
Regulates: negatively regulates phosphate ion transmembrane transport
